# alpha-1,4-glucan glucosyltransferase (UDP-glucose donor) activity

Organism: Aspergillus nidulans FGSC A4
Source: Gene Ontology annotations
Aspect: molecular function
Evidence codes: IBA biological aspect of ancestor; IEA electronic annotation

Catalysis of the reaction: [(1->4)-alpha-D-glucosyl](n) + UDP-alpha-D-glucose = [(1->4)-alpha-D-glucosyl](n+1) + H+ + UDP.

Genes annotated directly (1):
- ANIA_08010 (glycogen (starch) synthase): enables, IBA; IEA

Identifier: GO:0004373
Synonyms: glycogen (starch) synthetase activity; glyucogen (starch) synthase activity
Parent terms: is a alpha-1,4-glucan glucosyltransferase (NDP-glucose donor) activity; is a UDP-glucosyltransferase activity
